# PIP2(22:3(10Z,13Z,16Z)/16:0)

Organism: Homo sapiens
Source: Harmonizome dataset HMDB Metabolites of Enzymes
Set type: metabolite
Association: protein-metabolite associations by manual literature curation
Measurement: association by literature curation

Genes (80):
PLCXD1, INPPL1, ATP9A, PITPNM3, ATP11A, PLCXD2, PIGO, PLCH2, PLCD1, PIK3CD, ATP10A, PIK3C3, PIGY, PREX1, PIGQ, PIGV, PLSCR1, PLCZ1, PLCH1, PLSCR2, PLCB1, PLCD4, PIK3CB, ATP8A1, PLSCR5,
ATP8B4, INPP5D, PIGF, PISD, ATP8B2, PIK3CG, PITPNM1, ATP8B3, PLCD3, PIK3CA, ATP11C, PLCXD3, ATP8B1, ATP10B, PIGS, PLCB2, PIGC, PLSCR4, PIGH, PLCE1, PTEN, ATP10D, TPTE2, PLCB4, PIGU,
PLCB3, PTDSS2, PIGG, PIGA, CAVIN2, PITPNC1, PIGX, PLSCR3, PIGZ, PLA1A, PIP4P1, PIGB, PTDSS1, PIGL, PITPNB, PLTP, PLEKHA8, PIP4P2, PIGM, PIGW, PLCG1, ACAP1, ASAP1, PIGN, PITPNA,
PLCG2, ATP11B, ATP8A2, PIGT, PITPNM2

Link: http://www.hmdb.ca/metabolites/HMDB10141
